mitotic cell cycle arrest (GO:0071850)
Drosophila melanogaster, FlyEnrichr library GO Biological Process GeneRIF

Set type: genes linked to the term through PubMed papers that mention both

Genes (16):
- Cdk1 (Cyclin-dependent kinase 1)
- cg (combgap)
- CycB3 (Cyclin B3)
- eya (eyes absent)
- fzy (fizzy)
- lok (loki)
- mad2 (mad2)
- Mcm10 (Minichromosome maintenance 10)
- mof (males absent on the first)
- Mps1 (Monopolar spindle 1)
- nopo (no poles)
- p115 (p115)
- PolH (DNA polymerase eta)
- Pp1-87B (Protein phosphatase 1 at 87B)
- so (sine oculis)
- Su(var)205 (Suppressor of variegation 205)
